# spindle assembly checkpoint signaling

Organism: Homo sapiens
Source: Harmonizome dataset GO Biological Process Annotations 2023
Set type: biological process
Association: gene-biological process associations from curated gene annotations
Measurement: association by literature curation

A cell cycle checkpoint that delays the metaphase/anaphase transition until the spindle is correctly assembled and chromosomes are attached to the spindle. (Gene Ontology, GO_0071173)

Genes (27):
- APC (APC regulator of Wnt signaling pathway)
- ATM (ATM serine/threonine kinase)
- BUB1 (BUB1 mitotic checkpoint serine/threonine kinase)
- BUB1B (BUB1 mitotic checkpoint serine/threonine kinase B)
- BUB3 (BUB3 mitotic checkpoint protein)
- CDC20 (cell division cycle 20)
- CENPF (centromere protein F)
- HASPIN (histone H3 associated protein kinase)
- IK (IK cytokine)
- KLHL22 (kelch like family member 22)
- KNTC1 (kinetochore associated 1)
- MAD1L1 (mitotic arrest deficient 1 like 1)
- MAD2L1 (mitotic arrest deficient 2 like 1)
- MAD2L2 (mitotic arrest deficient 2 like 2)
- NDC80 (NDC80 kinetochore complex component)
- NUF2 (NUF2 component of NDC80 kinetochore complex)
- PLK1 (polo like kinase 1)
- SPC24 (SPC24 component of NDC80 kinetochore complex)
- SPC25 (SPC25 component of NDC80 kinetochore complex)
- TEX14 (testis expressed 14, intercellular bridge forming factor)
- TPR (translocated promoter region, nuclear basket protein)
- TRIP13 (thyroid hormone receptor interactor 13)
- TTK (TTK protein kinase)
- ZNF207 (zinc finger protein 207)
- ZW10 (zw10 kinetochore protein)
- ZWILCH (zwilch kinetochore protein)
- ZWINT (ZW10 interacting kinetochore protein)

Link: http://amigo.geneontology.org/amigo/term/GO_0071173
